# intracellularly ATP-gated chloride channel activity

Organism: Homo sapiens
Source: Gene Ontology annotations
Aspect: molecular function
Evidence codes: EXP inferred from experiment; IBA biological aspect of ancestor; IEA electronic annotation; IMP mutant phenotype; NAS non-traceable author statement; TAS traceable author statement

Enables passage of a chloride ion through a transmembrane channel that opens when ATP is bound by the channel complex or one of its constituent parts on the intracellular side of the plasma membrane.

Genes annotated directly (1):
- CFTR (CF transmembrane conductance regulator): enables, TAS PMID:10581360; EXP PMID:11524016; NAS PMID:11707463; EXP PMID:15284228; 4 more

Identifier: GO:0005260
Synonyms: CFTR
Parent terms: is a chloride channel activity; is a ligand-gated monoatomic anion channel activity; is a intracellularly ATP-gated ion channel activity; is a polypeptide conformation or assembly isomerase activity
